Organism: Homo sapiens
Source: singleCellBase
Tissue: Multiple tissues

Markers, PMID 32351704 (10):
- TSHZ2 (teashirt zinc finger homeobox 2)
- SELL (selectin L)
- MYC (MYC proto-oncogene, bHLH transcription factor)
- SOCS3 (suppressor of cytokine signaling 3)
- NOSIP (nitric oxide synthase interacting protein)
- TCF7 (transcription factor 7)
- CCR7 (C-C motif chemokine receptor 7)
- MAL (mal, T cell differentiation protein (MAL blood group))
- LEF1 (lymphoid enhancer binding factor 1)
- RCAN3 (regulator of calcineurin 3)

Markers, PMID 32351704 (5):
CD52, CXCR3, CD8B, ITGA1, CD8A

Cell type: CD8 T cells, Multiple tissues
Subtypes: CD8 Na_ve/CM; CD8 Tem
Papers: Single-cell RNA sequencing reveals the heterogeneity of liver-resident immune cells in Human
